PURA (purine rich element binding protein A)
Homo sapiens, ChEA3 tissue library, prostate

Content: genes co-expressed with the factor in samples of this tissue

Co-expressed genes (300):
SPDYE7P, RMND5B, MGC2752, RP11-734E19.1, MESD, CTC-479C5.12, PHKG1, RPL23AP57, RP11-315D16.2, SUN3, BRICD5, PTGDR2, SRPK2P1, RP11-130L8.3, DGCR6, RPL12P12, ST13P2, DEGS2, FUZ, NPM1P4, SHC1P2, RP11-290O12.1, CCDC74BP1, FOXP3, DNAJC17,
SIX3, RP4-785G19.2, DPP6, RPL21P122, RP11-10G12.2, RP11-480O10.2, SH2D7, GS1-309P15.4, RSPH9, RP11-23E10.4, THOC2, YWHAEP1, RPL5P9, ST13P15, GP1BB, PPP1R27, RP11-345J4.5, FOXH1, MTND4P30, SLC25A48, METRN, HMGB1P1, RP1-296G17.3, GBP1P1, RPL23AP38,
RP11-692M12.5, RP11-48B14.1, LL0XNC01-131B10.2, DND1, SMDT1, RP11-36C20.1, DHRS7B, AIPL1, RP11-24B13.2, FAM221B, DGAT1, RPL12P42, NR1I3, RP11-542C16.2, B3GNT4, TBCAP3, EMILIN3, DNASE2, CRLF2, TEKT3, RPL13AP6, BRD7P2, FAM133DP, RP11-983G14.3, ZNF257,
ITFG2, AC009950.1, AC008686.1, SLA2, RPS8P10, CTU1, P2RY11, RP5-928E24.4, POLD4, RP11-356M20.2, PPM1N, RP11-90O23.1, CSTL1, RP11-93O17.2, DBIL5P, AC111200.2, SLC39A4, RPL12P27, TM7SF2, GABBR2, RNASEK-C17orf49, ANKRD19P, QTGAL, RP11-434D2.9, MMAB,
GINS2, RPL12P13, RPF2, CTC-484M2.1, RP11-113I24.1, SLC60A2P1, LYPD4, CCL15, PIGM, MIEN1, RP11-820K3.2, RP11-354K4.1, KRTAP5-4, PPP1R14D, KLLN, CHST5, GGTA2P, HMGN1P38, YBX1P1, SLC49A3, CABP7, PSMD10P2, AL354828.1, RPSAP75, JMJD8,
CWF19L2, FRG1FP, MMP24, CTD-2192J16.22, EIF5AL1, RAD9A, ARHGAP19-SLIT1, FUT2BP, RPGRIP1, RPL5P24, HMGN1P37, GPATCH1, AC091492.2, SHCBP1L, RP11-3B12.4, HMGB1P5, GAGE1, RPL23AP31, CCDC34, SNRNP35, CCDC174, AD000671.6, COA8, MYL10, SUPT4H1,
OR8B6P, RPL5P12, ZNF791, CIMIP2A, TTC36, CD72, RP11-43P5.1, ARID3A, HMGN1P14, ZNF414, AC004953.1, PLEKHA3, SNRNP48, NAP1L6P, C17orf67, ST13P3, SRP72P2, CTC-260F20.3, RPS26, TMEM223, LSMEM2, MNS1, DLEC1, RP11-234N17.1, SLC13A1,
LIN7B, RP11-1081M5.3, FRG1CP, RXFP1, B3GAT2, TYW2, TIMM50, EIF2S2P2, PIPSL, RP11-701I24.1, CTD-2090I13.3, SYT14, PRRG3, ANKRD16, FAM78A, POLR1G, BAIAP3, PRMT7, DALRD3, C5orf63, GOLGA6L5P, ZNF526, DNAJC30, BNIP3P1, STOML1,
RP11-54D18.4, ANAPC7, SLC5A2, HS3ST1, TMEM239, ARL14EP, SLC7A9, RP11-578F21.4, TTLL2, AC129778.2, RPL13AP3, FIMP1, CMB9-22P13.1, GRK4, RP11-804M7.1, CADM1, MGMT, ODAPH, NENF, SRP72P1, NQO2, EIF5B, OR7E14P, GPR85, IFT122,
RAB13, KCTD19, SIL1, COPS6, TRMT2A, RP11-628J14.1, MTCO1P25, RSU1P2, FGF8, BCDIN3D, RWDD4P2, ALKBH7, TRAPPC5, NDUFS6, MIXL1, PECR, ZNF90P3, TREX2, GCC1, CCDC107, STK16, PAICSP1, GCDH, NPB, CNTD1,
ENOX2, DNAJB12, CTC-454I21.3, KB-1027C11.4, FAM110A, NSRP1, PTGIR, RP11-64B16.2, LIPT2, MPV17L2, PRR23C, ZNF771, RUNDC1, EIF2S2P4, ECE2, PRPF40A, KNOP1P4, RP11-443I9.1, UBE2D4, TRIML2, DDX25, AC013474.4, TMEM41A, RPS11P6, WDR55,
RP11-691N7.6, BCL7A, MXD3, HDDC2, PIGX, ZNF385C, FRG1EP, PTMAP1, EPN3, SLC4A1APP1, MRGBP, SEC63, ARID4B, CENATAC, CENPK, HOATZ, ZNF428, RP11-29H23.5, CCDC59, ANKRD20A17P, PHACTR1, PDE6B, USP27X, APOOL, ZNF766
